Wolinella succinogenes DSM 1740: curated Gene Ontology annotations
Source: UniProt-GOA
Evidence codes: EXP inferred from experiment; IDA direct assay; IMP mutant phenotype; IPI physical interaction; ISS sequence or structural similarity; NAS non-traceable author statement

membrane (cellular component, GO:0016020)
- nrfH (Cytochrome c-type protein NrfH): located in, IDA PMID:10672190
- nrfI (Protein NrfI): located in, NAS PMID:10672190

outer membrane-bounded periplasmic space (cellular component, GO:0030288)
- nrfA (Cytochrome c-552): located in, IDA PMID:10672190

periplasmic space (cellular component, GO:0042597)
- sdhA (8-methylmenaquinol:fumarate reductase flavoprotein subunit): located in, EXP PMID:19170876
- sdhE (8-methylmenaquinol:fumarate reductase membrane anchor subunit): located in, EXP PMID:19170876
- sdhB (8-methylmenaquinol:fumarate reductase iron-sulfur subunit): located in, EXP PMID:19170876
- nrfA: located in, EXP PMID:10672190

plasma membrane (cellular component, GO:0005886)
- sdhA: located in, EXP PMID:19170876
- dcuA (C4-dicarboxylate transporter DcuA): located in, ISS
- sdhE: located in, EXP PMID:19170876
- sdhB: located in, EXP PMID:19170876
- corA (Magnesium transport protein CorA): located in, ISS

anaerobic respiration (biological process, GO:0009061)
- nrfH: involved in, IDA PMID:10672190
- nrfA: involved in, IDA PMID:10672190

hydrogen sulfide biosynthetic process (biological process, GO:0070814)
- mccA (Dissimilatory sulfite reductase MccA): involved in, IDA PMID:25642962

protein homotrimerization (biological process, GO:0070207)
- mccA: involved in, IDA PMID:25642962

protein maturation (biological process, GO:0051604)
- nrfI: involved in, IMP PMID:10672190

trans, trans-farnesyl diphosphate biosynthetic process (biological process, GO:0045337)
- ISPA (GERANYLGERANYL PYROPHOSPHATE SYNTHASE): involved in, IDA PMID:23493556

(2E,6E)-farnesyl diphosphate synthase activity (molecular function, GO:0004337)
- ISPA: enables, IDA PMID:23493556

L-phosphoserine phosphatase activity (molecular function, GO:0036424)
- SERB (Phosphoserine phosphatase): enables, EXP PMID:25848029

cuprous ion binding (molecular function, GO:1903136)
- mccA: enables, IDA PMID:25642962

dissimilatory sulfite reductase (NADH) activity (molecular function, GO:0018551)
- mccA: enables, IDA PMID:25642962

heme binding (molecular function, GO:0020037)
- mccA: enables, IDA PMID:25642962

identical protein binding (molecular function, GO:0042802)
- mccA: enables, IPI with UniProtKB:Q7MSJ8 PMID:25642962

nitrite reductase (cytochrome, ammonia-forming) activity (molecular function, GO:0042279)
- nrfA: enables, EXP PMID:18201106

oxidoreductase activity, acting on a sulfur group of donors (molecular function, GO:0016667)
- mccA: enables, IDA PMID:25642962
